autophagosome maturation (GO:0097352)
Homo sapiens, miEAA, GO Annotations indirect mature

microRNAs (585):
hsa-let-7a-5p, hsa-let-7b-5p, hsa-miR-1-3p, hsa-miR-100-5p, hsa-miR-103a-3p, hsa-miR-103b, hsa-miR-105-5p, hsa-miR-106a-5p, hsa-miR-106b-5p, hsa-miR-107, hsa-miR-10a-5p, hsa-miR-10b-5p, hsa-miR-1180-5p, hsa-miR-1184, hsa-miR-1185-5p, hsa-miR-1199-5p, hsa-miR-1200, hsa-miR-1207-5p, hsa-miR-122-3p, hsa-miR-122-5p, hsa-miR-1224-3p, hsa-miR-1225-3p, hsa-miR-1226-3p, hsa-miR-1228-5p, hsa-miR-1233-3p,
hsa-miR-124-3p, hsa-miR-124-5p, hsa-miR-1247-3p, hsa-miR-1256, hsa-miR-1257, hsa-miR-125b-5p, hsa-miR-126-5p, hsa-miR-1260a, hsa-miR-1260b, hsa-miR-1267, hsa-miR-1272, hsa-miR-1273h-5p, hsa-miR-1276, hsa-miR-128-3p, hsa-miR-1289, hsa-miR-129-5p, hsa-miR-1290, hsa-miR-1292-3p, hsa-miR-1296-5p, hsa-miR-1298-3p, hsa-miR-1301-3p, hsa-miR-1304-3p, hsa-miR-1307-3p, hsa-miR-130b-3p, hsa-miR-130b-5p,
hsa-miR-1323, hsa-miR-133a-3p, hsa-miR-133b, hsa-miR-136-5p, hsa-miR-140-3p, hsa-miR-141-5p, hsa-miR-143-3p, hsa-miR-143-5p, hsa-miR-145-5p, hsa-miR-148b-5p, hsa-miR-149-3p, hsa-miR-149-5p, hsa-miR-152-3p, hsa-miR-155-5p, hsa-miR-15a-5p, hsa-miR-15b-5p, hsa-miR-16-1-3p, hsa-miR-16-5p, hsa-miR-17-5p, hsa-miR-181a-2-3p, hsa-miR-181a-5p, hsa-miR-181b-5p, hsa-miR-181c-5p, hsa-miR-181d-5p, hsa-miR-1827,
hsa-miR-183-3p, hsa-miR-183-5p, hsa-miR-186-5p, hsa-miR-18a-5p, hsa-miR-18b-5p, hsa-miR-1910-3p, hsa-miR-1913, hsa-miR-1914-5p, hsa-miR-1915-3p, hsa-miR-192-5p, hsa-miR-193b-3p, hsa-miR-195-5p, hsa-miR-196a-5p, hsa-miR-199a-3p, hsa-miR-199a-5p, hsa-miR-199b-3p, hsa-miR-19a-3p, hsa-miR-19b-3p, hsa-miR-200c-3p, hsa-miR-203a-3p, hsa-miR-203a-5p, hsa-miR-204-3p, hsa-miR-204-5p, hsa-miR-205-5p, hsa-miR-20a-5p,
hsa-miR-20b-3p, hsa-miR-20b-5p, hsa-miR-21-5p, hsa-miR-210-3p, hsa-miR-210-5p, hsa-miR-2113, hsa-miR-212-5p, hsa-miR-215-5p, hsa-miR-216a-3p, hsa-miR-216a-5p, hsa-miR-216b-5p, hsa-miR-219b-3p, hsa-miR-221-3p, hsa-miR-222-3p, hsa-miR-223-3p, hsa-miR-2278, hsa-miR-24-3p, hsa-miR-2467-3p, hsa-miR-25-3p, hsa-miR-25-5p, hsa-miR-2682-5p, hsa-miR-26a-5p, hsa-miR-26b-5p, hsa-miR-27a-3p, hsa-miR-2909,
hsa-miR-296-3p, hsa-miR-29b-2-5p, hsa-miR-301a-3p, hsa-miR-302f, hsa-miR-3065-3p, hsa-miR-30a-3p, hsa-miR-30a-5p, hsa-miR-30b-3p, hsa-miR-30b-5p, hsa-miR-30c-1-3p, hsa-miR-30c-2-3p, hsa-miR-30c-5p, hsa-miR-30d-5p, hsa-miR-30e-5p, hsa-miR-31-3p, hsa-miR-3122, hsa-miR-3125, hsa-miR-3129-5p, hsa-miR-3135b, hsa-miR-3137, hsa-miR-3148, hsa-miR-3152-3p, hsa-miR-3156-5p, hsa-miR-3163, hsa-miR-3167,
hsa-miR-3168, hsa-miR-3178, hsa-miR-3180-5p, hsa-miR-3182, hsa-miR-3185, hsa-miR-3187-3p, hsa-miR-3189-5p, hsa-miR-3190-5p, hsa-miR-3192-5p, hsa-miR-3194-3p, hsa-miR-3198, hsa-miR-32-3p, hsa-miR-32-5p, hsa-miR-324-3p, hsa-miR-326, hsa-miR-329-3p, hsa-miR-330-3p, hsa-miR-330-5p, hsa-miR-331-3p, hsa-miR-335-3p, hsa-miR-335-5p, hsa-miR-339-5p, hsa-miR-33a-5p, hsa-miR-340-5p, hsa-miR-34a-5p,
hsa-miR-34b-3p, hsa-miR-34b-5p, hsa-miR-34c-3p, hsa-miR-3606-5p, hsa-miR-361-3p, hsa-miR-361-5p, hsa-miR-3611, hsa-miR-3613-3p, hsa-miR-3614-5p, hsa-miR-3617-3p, hsa-miR-362-3p, hsa-miR-3622a-3p, hsa-miR-3622b-3p, hsa-miR-3622b-5p, hsa-miR-363-3p, hsa-miR-3646, hsa-miR-3650, hsa-miR-3652, hsa-miR-3658, hsa-miR-3662, hsa-miR-3663-3p, hsa-miR-3667-3p, hsa-miR-367-3p, hsa-miR-367-5p, hsa-miR-3671,
hsa-miR-3672, hsa-miR-3678-3p, hsa-miR-3679-5p, hsa-miR-3681-3p, hsa-miR-3689a-3p, hsa-miR-3689b-3p, hsa-miR-3689c, hsa-miR-3689d, hsa-miR-371a-5p, hsa-miR-371b-5p, hsa-miR-372-5p, hsa-miR-373-5p, hsa-miR-376a-3p, hsa-miR-376b-3p, hsa-miR-377-3p, hsa-miR-377-5p, hsa-miR-383-3p, hsa-miR-383-5p, hsa-miR-3908, hsa-miR-3909, hsa-miR-3912-5p, hsa-miR-3913-5p, hsa-miR-3914, hsa-miR-3916, hsa-miR-3918,
hsa-miR-3924, hsa-miR-3926, hsa-miR-3929, hsa-miR-3978, hsa-miR-424-5p, hsa-miR-4252, hsa-miR-4253, hsa-miR-4262, hsa-miR-4266, hsa-miR-4272, hsa-miR-4278, hsa-miR-4279, hsa-miR-4284, hsa-miR-4294, hsa-miR-4303, hsa-miR-4309, hsa-miR-431-5p, hsa-miR-4310, hsa-miR-4313, hsa-miR-4314, hsa-miR-432-5p, hsa-miR-4324, hsa-miR-4418, hsa-miR-4421, hsa-miR-4423-3p,
hsa-miR-4423-5p, hsa-miR-4428, hsa-miR-4430, hsa-miR-4433a-3p, hsa-miR-4435, hsa-miR-4436b-3p, hsa-miR-4438, hsa-miR-4452, hsa-miR-4468, hsa-miR-4476, hsa-miR-4478, hsa-miR-4482-3p, hsa-miR-4485-5p, hsa-miR-4486, hsa-miR-4495, hsa-miR-449b-3p, hsa-miR-449c-5p, hsa-miR-450a-1-3p, hsa-miR-4512, hsa-miR-4519, hsa-miR-451b, hsa-miR-4524a-3p, hsa-miR-4524a-5p, hsa-miR-4524b-3p, hsa-miR-4524b-5p,
hsa-miR-4534, hsa-miR-4537, hsa-miR-455-3p, hsa-miR-4632-5p, hsa-miR-4635, hsa-miR-4638-5p, hsa-miR-4646-5p, hsa-miR-4649-3p, hsa-miR-4649-5p, hsa-miR-4653-3p, hsa-miR-4659a-3p, hsa-miR-4659b-3p, hsa-miR-4662a-3p, hsa-miR-4662a-5p, hsa-miR-4668-3p, hsa-miR-4668-5p, hsa-miR-4676-5p, hsa-miR-4677-3p, hsa-miR-4679, hsa-miR-4682, hsa-miR-4684-5p, hsa-miR-4691-3p, hsa-miR-4693-3p, hsa-miR-4695-3p, hsa-miR-4695-5p,
hsa-miR-4697-3p, hsa-miR-4698, hsa-miR-4699-5p, hsa-miR-4701-5p, hsa-miR-4708-5p, hsa-miR-4709-3p, hsa-miR-4714-3p, hsa-miR-4722-3p, hsa-miR-4722-5p, hsa-miR-4726-3p, hsa-miR-4728-5p, hsa-miR-4731-5p, hsa-miR-4732-5p, hsa-miR-4735-3p, hsa-miR-4736, hsa-miR-4740-3p, hsa-miR-4753-3p, hsa-miR-4755-3p, hsa-miR-4756-3p, hsa-miR-4758-3p, hsa-miR-4761-3p, hsa-miR-4761-5p, hsa-miR-4762-5p, hsa-miR-4763-3p, hsa-miR-4763-5p,
hsa-miR-4768-3p, hsa-miR-4768-5p, hsa-miR-4770, hsa-miR-4772-3p, hsa-miR-4772-5p, hsa-miR-4775, hsa-miR-4778-3p, hsa-miR-4779, hsa-miR-4783-3p, hsa-miR-4786-3p, hsa-miR-4790-3p, hsa-miR-4793-3p, hsa-miR-4795-3p, hsa-miR-4797-5p, hsa-miR-484, hsa-miR-485-5p, hsa-miR-488-3p, hsa-miR-488-5p, hsa-miR-493-5p, hsa-miR-494-3p, hsa-miR-497-5p, hsa-miR-498-5p, hsa-miR-5001-3p, hsa-miR-500a-3p, hsa-miR-500b-3p,
hsa-miR-5010-3p, hsa-miR-503-5p, hsa-miR-504-3p, hsa-miR-505-3p, hsa-miR-505-5p, hsa-miR-508-5p, hsa-miR-5087, hsa-miR-5089-5p, hsa-miR-509-3-5p, hsa-miR-509-5p, hsa-miR-5094, hsa-miR-510-5p, hsa-miR-512-3p, hsa-miR-513c-5p, hsa-miR-514a-5p, hsa-miR-514b-5p, hsa-miR-5186, hsa-miR-5192, hsa-miR-5195-3p, hsa-miR-519a-3p, hsa-miR-519b-3p, hsa-miR-519c-3p, hsa-miR-519d-3p, hsa-miR-520a-5p, hsa-miR-525-5p,
hsa-miR-526b-3p, hsa-miR-526b-5p, hsa-miR-532-3p, hsa-miR-539-5p, hsa-miR-541-3p, hsa-miR-544a, hsa-miR-544b, hsa-miR-545-3p, hsa-miR-545-5p, hsa-miR-548ae-3p, hsa-miR-548ah-3p, hsa-miR-548aj-3p, hsa-miR-548aj-5p, hsa-miR-548am-3p, hsa-miR-548aq-3p, hsa-miR-548c-3p, hsa-miR-548e-5p, hsa-miR-548f-5p, hsa-miR-548g-5p, hsa-miR-548j-3p, hsa-miR-548m, hsa-miR-548o-3p, hsa-miR-548p, hsa-miR-548s, hsa-miR-548x-3p,
hsa-miR-548x-5p, hsa-miR-555, hsa-miR-5579-5p, hsa-miR-5582-3p, hsa-miR-5583-3p, hsa-miR-5584-3p, hsa-miR-5586-3p, hsa-miR-5587-5p, hsa-miR-5589-5p, hsa-miR-561-3p, hsa-miR-5681a, hsa-miR-5691, hsa-miR-5693, hsa-miR-5698, hsa-miR-5699-3p, hsa-miR-5699-5p, hsa-miR-570-3p, hsa-miR-5701, hsa-miR-574-5p, hsa-miR-575, hsa-miR-577, hsa-miR-588, hsa-miR-591, hsa-miR-593-3p, hsa-miR-596,
hsa-miR-606, hsa-miR-607, hsa-miR-6076, hsa-miR-6077, hsa-miR-6082, hsa-miR-6086, hsa-miR-6088, hsa-miR-6089, hsa-miR-610, hsa-miR-6124, hsa-miR-6132, hsa-miR-6134, hsa-miR-615-3p, hsa-miR-616-5p, hsa-miR-619-5p, hsa-miR-627-3p, hsa-miR-646, hsa-miR-6499-3p, hsa-miR-6500-3p, hsa-miR-6501-3p, hsa-miR-6501-5p, hsa-miR-6502-3p, hsa-miR-6506-5p, hsa-miR-6507-3p, hsa-miR-6507-5p,
hsa-miR-6509-3p, hsa-miR-6511a-5p, hsa-miR-6511b-5p, hsa-miR-6512-3p, hsa-miR-6513-5p, hsa-miR-6514-3p, hsa-miR-6514-5p, hsa-miR-6516-5p, hsa-miR-654-5p, hsa-miR-659-3p, hsa-miR-660-3p, hsa-miR-661, hsa-miR-665, hsa-miR-670-3p, hsa-miR-671-3p, hsa-miR-6716-5p, hsa-miR-6720-5p, hsa-miR-6727-3p, hsa-miR-6729-5p, hsa-miR-6730-5p, hsa-miR-6732-3p, hsa-miR-6733-3p, hsa-miR-6734-3p, hsa-miR-6735-5p, hsa-miR-6740-3p,
hsa-miR-6741-3p, hsa-miR-6746-3p, hsa-miR-6748-3p, hsa-miR-6751-3p, hsa-miR-6752-3p, hsa-miR-6760-3p, hsa-miR-6764-5p, hsa-miR-6765-3p, hsa-miR-6769a-3p, hsa-miR-6771-3p, hsa-miR-6778-3p, hsa-miR-6779-5p, hsa-miR-6780a-3p, hsa-miR-6780a-5p, hsa-miR-6783-5p, hsa-miR-6785-5p, hsa-miR-6788-5p, hsa-miR-6789-5p, hsa-miR-6791-3p, hsa-miR-6797-3p, hsa-miR-6799-5p, hsa-miR-6801-3p, hsa-miR-6805-3p, hsa-miR-6808-5p, hsa-miR-6809-3p,
hsa-miR-6810-3p, hsa-miR-6811-3p, hsa-miR-6811-5p, hsa-miR-6817-3p, hsa-miR-6818-3p, hsa-miR-6818-5p, hsa-miR-6822-3p, hsa-miR-6824-5p, hsa-miR-6829-3p, hsa-miR-6832-5p, hsa-miR-6833-3p, hsa-miR-6836-3p, hsa-miR-6836-5p, hsa-miR-6838-5p, hsa-miR-6840-3p, hsa-miR-6847-5p, hsa-miR-6849-3p, hsa-miR-6851-5p, hsa-miR-6852-3p, hsa-miR-6858-3p, hsa-miR-6859-5p, hsa-miR-6862-5p, hsa-miR-6864-3p, hsa-miR-6867-5p, hsa-miR-6873-3p,
hsa-miR-6874-3p, hsa-miR-6876-5p, hsa-miR-6879-5p, hsa-miR-6880-5p, hsa-miR-6881-3p, hsa-miR-6883-5p, hsa-miR-6884-5p, hsa-miR-6890-3p, hsa-miR-6893-5p, hsa-miR-6894-3p, hsa-miR-6895-3p, hsa-miR-7-5p, hsa-miR-7106-5p, hsa-miR-7110-3p, hsa-miR-7111-3p, hsa-miR-7113-5p, hsa-miR-7114-3p, hsa-miR-7150, hsa-miR-7151-3p, hsa-miR-7152-5p, hsa-miR-7156-3p, hsa-miR-7157-5p, hsa-miR-7160-5p, hsa-miR-7161-3p, hsa-miR-7162-3p,
hsa-miR-744-3p, hsa-miR-760, hsa-miR-766-3p, hsa-miR-766-5p, hsa-miR-7703, hsa-miR-7843-3p, hsa-miR-7843-5p, hsa-miR-7847-3p, hsa-miR-7850-5p, hsa-miR-7853-5p, hsa-miR-7854-3p, hsa-miR-7977, hsa-miR-8055, hsa-miR-8057, hsa-miR-8064, hsa-miR-8065, hsa-miR-8068, hsa-miR-8082, hsa-miR-8485, hsa-miR-873-5p, hsa-miR-876-5p, hsa-miR-877-3p, hsa-miR-877-5p, hsa-miR-887-5p, hsa-miR-888-5p,
hsa-miR-889-3p, hsa-miR-9-5p, hsa-miR-924, hsa-miR-92a-3p, hsa-miR-92b-3p, hsa-miR-93-5p, hsa-miR-935, hsa-miR-939-3p, hsa-miR-940, hsa-miR-98-5p
